Organism: Homo sapiens
Source: ChEA3 tissue library, other lower GI
Content: genes co-expressed with the factor in samples of this tissue

Co-expressed genes (300):
RP11-624J6.2 MTND1P15 MTCO2P22 CRIP1 STK32C C19orf33 CLCF1 FBXO27 H2AC19 TMEM160 GPX1 EXD3 LRRC8E C12orf43 FBXW4 AP1M1 RP5-994D16.11 NOXA1 OPRD1 CSF2RA GNB5 ID1 LIMS4 BIN3 SPRYD4
AL928654.7 KB-1980E6.2 EIF1 IQCN LARP1B SHROOM1 NAPSA PRRG2 BCAM RPS20P22 KLK11 DUSP23 RRP1 ZNF273 EPS8L1 SYNPO2L TOM1 CDA AC019109.1 SPATA2L TMEM234 CDKN2D TCF25 CLDN3 CHRNA10
CWC25 BICDL2 PNKP DRAXIN CLBA1 NARF GPX4 MTCO2P12 LRRC56 USHBP1 APOL1 KRT7 RP11-350E12.5 CABYR VWA5B1 RP11-496D1.2 MAGIX INPP5K TMEM134 MAPK9 GPAA1P2 TUT1 PMS2P1 ACAN S100P
UPP1 ZMYND8 GALE EIF1AY IGHMBP2 SELENOS PRR19 C19orf25 SLC19A4P CFDP1 ZNF716 CAPG CAPS RP11-286N22.8 FAM110D ZFPL1 ACTMAP ANKRD37 IHO1 CIMAP1B SWSAP1 MUC1 HINFP NOL3 LRG1
CSTB C1orf159 SERTAD1 CDK11A MRPS5 NRL RCE1 EMC3-AS1 B3GNT6 KCNJ2 IFI27 ADM5 PUS1 CCDC174 HS3ST1 NUPR1 NELFE WDR45B CTA-963H5.5 SSNA1 TMEM217 ANGPT4 BRICD5 DYNLRB2 DDRGK1
CRIP2 SPACA9 BNIPL DISP2 WDR13 IRF7 ANKS3 SERINC2 HSCB FAM167B RPL32P3 AP2A2 TREX1 YJU2B SPSB3 NMT1 MIF WDR83 RRAD CARHSP1 DENND6B INHBB C2CD4B STAG3L2 EFNA1
SH3GLB2 COX5B COQ4 MMACHC RNPC3 CSNK1D SDAD1P1 NOXO1 LTBR ATOH8 PABIR3 TRUB2 BICDL1 DIPK1B UPF2 ERC2 TUBGCP2 PLA2G2C PAK1 SKA1 P2RX5-TAX1BP3 DPH1 DYNC1I2 DNAAF1 PIK3IP1
BCRP7 TRADD DDX27 RP11-628J14.1 DBNDD1 SOX4 CDSN MESD PMM1 CFAP57 AIRIM TRAPPC5 FXYD3 FTLP14 ABCB5 SCAMP4 RDH13 INTS11 ACRBP GAST ATP5ME METTL25B ST3GAL4 PLAAT4 RP11-358L22.2
CYB5D2 NIFKP4 MTHFD2P1 NEIL1 DOCK8-AS1 RIBC2 PLAAT3 KIF22 DALRD3 EEF1DP4 MTRNR2L4 CLPTM1L CDK2AP2 ZRSR2 C1orf35 PDZK1IP1 DEFB1 DNAAF8 GPR108 HM13 H2AJ ICOSLG SNRNP27 SLC16A3 AC025335.1
SRPK3 ABCF1 RBM10 ZNF835 DDT ABCB8 CHLSN ORMDL2 ARMH1 GSTP1 CASTOR1 C5AR2 GP5 TWF2 OTUB1 VRK3 LRRC27 FRMPD1 LCMT2 LIN52 APBA3 CORO1B TRNAU1AP MAP1LC3C NRDE2
LYPLA2 ZNF787 TTYH1 AC007136.1 AC007967.4 AC010967.1 AL591704.9 CH507-254M2.6 CTC-360J11.6 CTD-3073N11.7 DYNLL1P7 FAM218BP GU182357.5 H2AC2P LCE3C RP11-368M16.8 RP11-461O14.3 RP11-498M14.2 RP11-529A4.9 RP11-539E17.3 RP11-616M22.9 RP11-679I18.4 RP11-962G15.2 RP4-593A12.1 ELOCP11
ELOCP15 ELOCP16 ELOCP8 TSPY4 UBE2V1P4 USP9YP22 USP9YP8 WI2-2221J1.1 ABC12-47043100G14.2 ABC8-43014700C16.1 ABC9-43961700F1.1 ABHD17AP7 AC004074.4 AC004866.1 AC004911.2 AC005042.1 AC005176.3 AC005626.3 AC006070.12 AC006133.3 AC006335.10 AC006335.6 AC006366.3 AC006499.9 AC006548.26

Transcription factor: ZGLP1 (zinc finger GATA like protein 1)
